mark4
Homo sapiens, Harmonizome dataset GeneRIF Biological Term Annotations

MAP/microtubule affinity-regulating kinase 4. This gene encodes a member of the microtubule affinity-regulating kinase family. These protein kinases phosphorylate microtubule-associated proteins and regulate the transition between stable and dynamic microtubules. The encoded protein is associated with the centrosome throughout mitosis and may be involved in cell cycle control. Expression of this gene is a potential marker for cancer, and the encoded protein may also play a role in Alzheimer's disease. Pseudogenes of this gene are located on both the short and long arm of chromosome 3. Alternatively spliced transcript variants encoding multiple isoforms have been observed for this gene. [provided by RefSeq, Dec 2010] (NCBI Entrez Gene Database, 57787)

Set type: biological term
Association: gene-biological term associations from literature-supported statements describing functions of genes
Measurement: association by literature curation

Genes (7):
MAPT, MARK4, MTOR, NUAK1, PPP3CA, STK11, USP9X
